GOBP_MEMBRANE_REPOLARIZATION_DURING_CARDIAC_MUSCLE_CELL_ACTION_POTENTIAL
Mus musculus, MSigDB 2026.2.Mm, GO biological process

membrane repolarization during cardiac muscle cell action potential

Exact source: GO:0086013

Members (19):
Casq2, Dlg1, Flna, Kcna5, Kcnd3, Kcne1, Kcne2, Kcne3, Kcne4, Kcne5, Kcnh2, Kcnj2, Kcnj5, Kcnj8, Kcnn2, Kcnq1, Rnf207, Scn2b, Sptbn4
